Organism: Rattus norvegicus
Source: miEAA, GO Annotations indirect mature

microRNAs (1):
rno-miR-21-3p

microRNA set: lymphocyte migration into lymphoid organs (GO:0097021)
